# SAGA complex

Organism: Aspergillus nidulans FGSC A4
Source: Gene Ontology annotations
Aspect: cellular component
Evidence codes: IBA biological aspect of ancestor; IDA direct assay; IEA electronic annotation

A SAGA-type histone acetyltransferase complex that deubiquitinates H2A and/or H2B. This complex is organized into several functional submodules: a structural core including the activator binding module and consisting of ADA1 or a homolog, members of the SPT and TAF protein families as well as promotor recruitment factor TRRAP/TRA1, a histone acetyltransferase (HAT) module consisting of GCN5/KAT2A or PCAF/KAT2B, ADA2, ADA3/NGG1, and SGF29 or homologues thereof, a histone deubiquitinase (DUB) module consisting of ATXN7/SGF73, ATXN7L3/SGF11, ENY2/SUS1 and USP22/UBP8 or homologues thereof, and in some taxa a splicing module consisting of SF3B3 and SF3B5 or homologues thereof (not in fungi). In budding yeast also contains Spt8 which distinguishes it from SAGA-like (SLIK) complex (GO:0046695).

Genes annotated directly (15):
- adaB (chromatin-binding transcription regulator ADA2): part of, IDA PMID:23762321; IEA
- ANIA_00154 (putative TFIID and and SAGA complex TAF10 subunit): part of, IDA PMID:23762321; IBA
- ANIA_00292 (putative transcription initiation factor TFIID subunit): part of, IBA
- ANIA_00440 (histone acetyltransferase NGG1): part of, IDA PMID:23762321; IBA
- ANIA_00668 (SAGA-associated factor 29 family protein): part of, IBA; IEA
- ANIA_00719 (transcriptional regulator SPT3): part of, IDA PMID:23762321; IBA; IEA
- ANIA_00794 (chromatin modification protein): part of, IDA PMID:23762321; IBA
- ANIA_01645 (uncharacterized protein): part of, IBA
- ANIA_02769 (putative transcription initiation factor TFIID subunit 12): part of, IDA PMID:23762321; IEA
- ANIA_04670 (protein acdX): part of, IDA PMID:23762321; IBA; IEA
- ANIA_04894 (SAGA histone acetyltransferase complex subunit SPT7): part of, IBA; IEA
- ANIA_06217 (F-box/WD repeat-containing protein): part of, IBA
- ANIA_08232 (TATA-binding protein-associated factor TAF6): part of, IDA PMID:23762321; IEA
- ANIA_10953 (TADA1 family protein): part of, IDA PMID:23762321; IBA; IEA
- gcnE (histone acetyltransferase GCN5): part of, IEA

Identifier: GO:0000124
Synonyms: Spt-Ada-Gcn5-acetyltransferase complex
Parent terms: is a SAGA-type complex; is a peptidase complex
